microRNA set: EED
Species: Homo sapiens
Database: miEAA, miRTarBase mature

microRNAs (27):
hsa-miR-101-3p hsa-miR-138-5p hsa-miR-181a-5p hsa-miR-181b-5p hsa-miR-181c-5p hsa-miR-181d-5p hsa-miR-26b-5p hsa-miR-30a-5p hsa-miR-30b-5p hsa-miR-30c-5p hsa-miR-30d-5p hsa-miR-30e-5p hsa-miR-3155a hsa-miR-3155b hsa-miR-3160-5p hsa-miR-3977 hsa-miR-412-3p hsa-miR-4659a-3p hsa-miR-4659b-3p hsa-miR-483-3p hsa-miR-484 hsa-miR-6728-3p hsa-miR-6754-3p hsa-miR-6780a-3p hsa-miR-6794-3p
hsa-miR-6837-3p hsa-miR-6875-3p
